# photoreceptor cell morphogenesis (GO:0008594)

Organism: Drosophila melanogaster
Source: FlyEnrichr library GO Biological Process GeneRIF
Set type: genes linked to the term through PubMed papers that mention both

Genes (15):
ato, bdl, crb, cry, Egfr, fra, Myc, N, net, par-1, sev, tau, tutl, upd1, Usp5
